# Natural killer cell, Colon, Colon Cancer

Organism: Homo sapiens
Source: CellMarker 2.0
Tissue: Colon
Condition: Colon Cancer

Marker genes (1):
- KLRD1 (killer cell lectin like receptor D1): experiment (PMID 35221332)

Cell Ontology: CL:0000623
Papers: Single-cell transcriptomic profiling unravels the adenoma-initiation role of protein tyrosine kinases during colorectal tumorigenesis. Signal transduction and targeted therapy 2022 (PMID 35221332)
